Organism: Mus musculus
Source: Mouse Genome Informatics, Mammalian Phenotype annotations of single-gene genotypes

Genes whose perturbation gives this phenotype (18):
- Dync2li1 (dynein cytoplasmic 2 light intermediate chain 1): Dync2li1<tm1Aar>/Dync2li1<tm1Aar> PMID:15371312
- Rbl2 (RB transcriptional corepressor like 2): Rbl2<tm1Mru>/Rbl2<tm1Mru> PMID:9806916
- Ift172 (intraflagellar transport 172): Ift172<wim>/Ift172<wim> PMID:14603322
- Ferd3l (Fer3 like bHLH transcription factor): Ferd3l<tm1Yono>/Ferd3l<tm1Yono> PMID:20460368
- Gas1 (growth arrest specific 1): Gas1<tm2Fan>/Gas1<tm2Fan> PMID:17504940; Gas1<tm2Fan>/Gas1<tm2Fan> PMID:17504941
- Arhgap35 (Rho GTPase activating protein 35): Arhgap35<tm1Jset>/Arhgap35<tm1Jset> PMID:11044403
- Apc (APC, WNT signaling pathway regulator): Apc<tm3Mmt>/Apc<tm3Mmt> PMID:12645927
- Sufu (SUFU negative regulator of hedgehog signaling): Sufu<tm1Rto>/Sufu<tm1Rto> PMID:16459298
- Ccp110 (centriolar coiled coil protein 110): Ccp110<tm1.2Asw>/Ccp110<tm1.2Asw> PMID:26965371
- Robo3 (roundabout guidance receptor 3): Robo3<tm1Matl>/Robo3<tm1Matl> PMID:15084255
- Foxp4 (forkhead box P4): Foxp4<Gt(RRF116)Byg>/Foxp4<Gt(RRF116)Byg> PMID:22542185
- Mks1 (MKS transition zone complex subunit 1): Mks1<krc>/Mks1<krc> PMID:19776033; Mks1<hlb614>/Mks1<hlb614> PMID:21045211
- Gli2 (GLI-Kruppel family member GLI2): Gli2<tm5(GLI3)Alj>/Gli2<tm5(GLI3)Alj> PMID:14723851; Gli2<tm2.1Alj>/Gli2<tm2.1Alj> PMID:21337666
- Noto (notochord homeobox): Noto<tc>/Noto<tc> PMID:13837681
- Ift88 (intraflagellar transport 88): Ift88<fxo>/Ift88<tm1Rpw> PMID:14603322; Ift88<fxo>/Ift88<fxo> PMID:14603322
- C2cd3 (C2 calcium-dependent domain containing 3): C2cd3<hty>/C2cd3<hty> PMID:19004860; C2cd3<Gt(AG0177)Wtsi>/C2cd3<Gt(AG0177)Wtsi> PMID:19004860
- Cdk20 (cyclin dependent kinase 20): Cdk20<tm1.1Jegg>/Cdk20<tm1.1Jegg> PMID:28817564
- Rfx4 (regulatory factor X, 4 (influences HLA class II expression)): Rfx4<m269Asp>/Rfx4<m269Asp> PMID:19887680

Further genes annotated to more specific terms (23):
Ptk7, Intu, Ppp1r35, Ift57, Nodal, Tctn3, Tmem107, Disp1, Shh, Foxa2, Tctn1, Tctn2, Vangl2, Itgb8, Dll1, Fuz, nt, Hhat, Rtel1, Stil, Rpgrip1l, Gpr161, Arl13b

Phenotype: abnormal floor plate morphology
any structural anomaly of the specialized glial structure (non-neuronal cells) situated at the ventral midline of the embryonic neural tube; this structure spans the anteroposterior axis from the midbrain to the tail regions, separating the left and right basal plates of the developing neural tube, and serves as an organizer to ventralize tissues in the embryo as well as to guide neuronal positioning and differentiation along the dorsoventral axis of the neural tube
Identifier: MP:0000925
Synonyms: abnormal floorplate morphology
Parent terms: is a abnormal neural tube morphology
Child terms with annotated genes: absent floor plate (21); small floor plate (3); enlarged floor plate (5)
